# MP_ABNORMAL_CRANIAL_FOSSA_MORPHOLOGY

Organism: Mus musculus
Source: MSigDB 2026.2.Mm, Mammalian Phenotype Ontology

any structural anomaly of any of the three large depressions in the posterior, middle, and anterior aspects of the floor of the cranial cavity; each cranial fossa accommodates a different part of the brain

Members (24):
- 4933434E20Rik
- Actn4 (actinin alpha 4)
- Ank (progressive ankylosis)
- Chtop (chromatin target of PRMT1)
- D930028M14Rik (RIKEN cDNA D930028M14 gene)
- Dbn1 (drebrin 1)
- Fgfr3 (fibroblast growth factor receptor 3)
- Fgfrl1 (fibroblast growth factor receptor-like 1)
- Fign (fidgetin)
- Foxc1 (forkhead box C1)
- Gas1 (growth arrest specific 1)
- H13 (histocompatibility 13)
- Idua (iduronidase, alpha-L)
- Ltbp3 (latent transforming growth factor beta binding protein 3)
- Mks1 (MKS transition zone complex subunit 1)
- Mn1 (Mn1 proto-oncogene, transcriptional regulator)
- Nsun2 (NOL1/NOP2/Sun domain family member 2)
- Pou3f4 (POU domain, class 3, transcription factor 4)
- Prrc2b (proline-rich coiled-coil 2B)
- Pth1r (parathyroid hormone 1 receptor)
- Sh3pxd2a (SH3 and PX domains 2A)
- Slc26a4 (solute carrier family 26, member 4)
- Tbx15 (T-box 15)
- Tmem67 (transmembrane protein 67)

Exact source: MP:0030306
